Organism: Gallus gallus
Source: miEAA, GO Annotations indirect mature

microRNAs (1):
- gga-miR-375

microRNA set: signal transduction in response to DNA damage (GO:0042770)
